Organism: Homo sapiens
Source: ChEA3 tissue library, innate immunity
Content: genes co-expressed with the factor in samples of this tissue

Co-expressed genes (300):
ZKSCAN8P2 NPIPB7 KRT18P17 UCP1 COX11P1 IRS4 SOST IL31 RPL23AP80 TPRX2 KRT8P11 OIT3 RP11-358N4.6 MYH1 POU1F1 TRIM64 BHLHA15 MYH2 SSXP10 MAGEA6 ANKRD26P1 TEKT1 HSFY3P PCDH19 GHC-602D8.2
OLFM5P AC017104.4 RPSAP44 PLA2G12B WASHC2A SLC25A52 CTB-134H23.2 DNAJA1P6 EVPLL WASHC2C TNFRSF10D RP11-313I2.7 GET4 AP000648.6 GAST SNAPC1 FNDC7 GRIN2C CEP162 ERAS OVOL3 PYY LGR5 NAALAD2 OR5AU1
ESX1 AC010731.4 MYH4 TRIM64EP RP11-69M1.4 ATF4P3 AQP10 AMPD1 SRD5A2 TRIM75 WNT11 MRPS31P2 GPRC5C METTL21C HMGB1P20 RP11-11A9.1 VN1R13P OR6E1P MORF4L1P4 CDY18P RNASEH1P1 DADB-110M10.7 XXBAC-BPG32J3.19 TUFT1 NPY1R
IMPG1 CYP2U1 CFAP20 RP11-50D9.4 HNRNPCP1 RPS15AP36 RP11-407N17.2 BAAT HSPH1 HAO2 ALX1 TPTE2 SOCS5P3 AC226150.3 TBCAP3 SLC25A20P1 PIWIL2 CTD-2666L21.1 ALKAL1 RNFT1P3 ANKRD31 OR2E1P ELOVL4 HSD11B2 TTC41P
PWWP3B WIF1 ODF4 SNX16 IQCJ-SCHIP1 OPALIN GOLGA6A PTP4A2P1 VDAC2P4 CAMSAP3 ADAMTS20 LATS2 YTHDF3 NUTM2F RP11-326L17.1 RP11-131O15.2 SEPTIN14P12 BEST2 CREBRF YTHDF1 CLDN2 HSPA6 TRIM55 KRT18P21 FOXJ1
PPM1D NPIPB6 ATF4P4 LIN52 BTN1A1 FGF18 HSPA4 PCF11 AFF4 RP11-35N6.6 CEP85L RP4-791K14.2 AP001331.1 CFAP210 SNIP1 RP11-241I20.4 CCDC144NL BSPH1 RRAGC AC011530.4 FGF2 TGM4 SPDYA AC006486.9 AC018804.6
DNAJA1 TMPRSS9 MRPS15P1 RP11-104H15.12 KRT19P3 HSP90AB2P C2orf66 CUL3 VSX2 ARL5AP3 TLX2 CFAP53 KLHL15 NPAS4 PKD1L3 ARSH IKZF5 SOX3 THAP1 VN1R90P RRN3 RP11-2C24.5 EDA2R PAPOLB VXN
TINCR RP11-849F2.7 ZNF721 GJC2 S100A14 GUCY2C MAP3K19 PLK5 GAGE10 ZBTB11 PUM1 RMND5A SPPL3 ENTPD3 SUPV3L1 STAG1 UBQLNL RP11-3L10.2 NR2E1 C20orf202 RAI2 NPPC PDZD2 JPH1 TAF7L
GDF9 MEX3C POLR2A NOAZFP RP11-730A19.7 PASD1 NPIPB9 GOLGA6B KCTD8 OOSP1 CTD-2278I10.6 GRTP1 RSRC2 MAGEB17 RP11-857B24.2 LMTK2 CDKL4 TUBB8 PLD6 ATOH7 RP11-552E4.3 DLX2 SIRT4 OR7E122P ZNF322
GLYR1 KCTD4 TAF3 RP11-358N4.5 RIOK3 AP000445.2 CTRB2 ZBTB2 IL25 RPL5P24 GAL3ST1 SPACA4 EFNA2 DAMA-236L13.19 PCDHAC1 NOP56P3 OVGP1 RP11-472G23.3 CRY1 ZC3H18 KRTAP5-1 ATP6V1C1 RP11-14I17.1 RAB21 USP30
IL17B CCNG2P1 RPE65 FOXD4 SCAND3 DNAI2 PLK2 USP44 RP11-407N17.3 HELQ AC073052.1 SAGE4P GIPC2 HNRNPM BPTF SDE2 C1orf116 RP11-29H23.5 METAP2 ITIH3 DNAH10 LRRC37B RP11-564C4.4 NLRP9 FABP12
TIGD3 PP2D1 TOGARAM1 ZNF887P FNIP1 GPR32P1 NXT2 TACR3 RP13-33H18.1 NTF6A OR52B6 MYH8 GPR62 MKRN3 SIRT1 ZKSCAN8P1 AKAP17BP CRTAC1 CEP95 FGF21 LNP1 FOXD1 DNAJC27 MFSD1P1 ATG14

Transcription factor: HOXC13 (homeobox C13)
